(2R)-2-hydroxycarboxylate dehydrogenase activity
Homo sapiens, Gene Ontology annotations

Catalysis of the activity: a (2R)-2-hydroxycarboxylate + FAD + H+ = a 2-oxocarboxylate + FADH2.

Identifier: GO:0140174
Parent terms: is a (2R)-oxo-acid reductase activity
Aspect: molecular function
Evidence codes: EXP inferred from experiment; IEA electronic annotation; ISS sequence or structural similarity

Genes annotated directly (1):
- LDHD (lactate dehydrogenase D): enables, EXP PMID:30931947; EXP PMID:38373542; ISS (has input CHEBI:232384; has input CHEBI:232384); IEA
